negative regulation of protein ubiquitination (GO:0031397)
Mus musculus, miEAA, GO Annotations indirect mature

microRNAs (107):
- mmu-let-7a-5p
- mmu-let-7b-5p
- mmu-let-7c-5p
- mmu-let-7d-5p
- mmu-let-7e-5p
- mmu-let-7f-5p
- mmu-let-7g-5p
- mmu-let-7i-5p
- mmu-miR-101a-3p
- mmu-miR-106a-5p
- mmu-miR-10a-5p
- mmu-miR-10b-5p
- mmu-miR-1195
- mmu-miR-1197-3p
- mmu-miR-1199-5p
- mmu-miR-122-5p
- mmu-miR-129-5p
- mmu-miR-132-3p
- mmu-miR-136-5p
- mmu-miR-143-3p
- mmu-miR-145a-5p
- mmu-miR-149-5p
- mmu-miR-150-5p
- mmu-miR-155-5p
- mmu-miR-15a-5p
- mmu-miR-17-5p
- mmu-miR-181a-5p
- mmu-miR-182-5p
- mmu-miR-188-5p
- mmu-miR-1894-5p
- mmu-miR-1904
- mmu-miR-1930-5p
- mmu-miR-1946a
- mmu-miR-1961
- mmu-miR-1968-5p
- mmu-miR-199a-3p
- mmu-miR-19b-3p
- mmu-miR-1b-5p
- mmu-miR-203-3p
- mmu-miR-204-5p
- mmu-miR-20a-5p
- mmu-miR-211-5p
- mmu-miR-214-3p
- mmu-miR-21a-5p
- mmu-miR-23a-3p
- mmu-miR-24-3p
- mmu-miR-26a-5p
- mmu-miR-297a-5p
- mmu-miR-298-5p
- mmu-miR-29b-1-5p
- mmu-miR-29b-3p
- mmu-miR-301b-3p
- mmu-miR-3065-5p
- mmu-miR-3082-5p
- mmu-miR-3086-3p
- mmu-miR-3089-5p
- mmu-miR-3093-5p
- mmu-miR-3098-3p
- mmu-miR-30e-5p
- mmu-miR-3102-3p
- mmu-miR-3105-5p
- mmu-miR-335-3p
- mmu-miR-339-5p
- mmu-miR-340-5p
- mmu-miR-342-5p
- mmu-miR-343
- mmu-miR-3473c
- mmu-miR-34b-5p
- mmu-miR-362-5p
- mmu-miR-370-3p
- mmu-miR-425-5p
- mmu-miR-466b-3p
- mmu-miR-466c-3p
- mmu-miR-466i-3p
- mmu-miR-466m-3p
- mmu-miR-466o-3p
- mmu-miR-466p-3p
- mmu-miR-467b-5p
- mmu-miR-467e-5p
- mmu-miR-467h
- mmu-miR-5098
- mmu-miR-5116
- mmu-miR-5126
- mmu-miR-5135
- mmu-miR-541-5p
- mmu-miR-544-3p
- mmu-miR-546
- mmu-miR-665-3p
- mmu-miR-666-3p
- mmu-miR-667-3p
- mmu-miR-669c-5p
- mmu-miR-669n
- mmu-miR-706
- mmu-miR-709
- mmu-miR-712-5p
- mmu-miR-741-3p
- mmu-miR-758-3p
- mmu-miR-759
- mmu-miR-7b-5p
- mmu-miR-804
- mmu-miR-873a-5p
- mmu-miR-876-5p
- mmu-miR-877-3p
- mmu-miR-9-5p
- mmu-miR-93-5p
- mmu-miR-98-5p
- mmu-miR-99b-5p
